# endodermal cell fate commitment

Organism: Homo sapiens
Source: Harmonizome dataset GO Biological Process Annotations 2025
Set type: biological process
Association: gene-biological process associations from curated gene annotations
Measurement: association by literature curation

The cell differentiation process that results in commitment of a cell to become part of the endoderm. (Gene Ontology, GO_0001711)

Genes (10):
- CDC73 (cell division cycle 73)
- SOX17 (SRY-box transcription factor 17)
- PAF1 (PAF1 component of Paf1/RNA polymerase II complex)
- LEO1 (LEO1 component of Paf1/RNA polymerase II complex)
- CTR9 (CTR9 component of Paf1/RNA polymerase II complex)
- SOX2 (SRY-box transcription factor 2)
- EOMES (eomesodermin)
- POU5F1 (POU class 5 homeobox 1)
- RTF1 (RTF1 homolog, Paf1/RNA polymerase II complex component)
- NANOG (Nanog homeobox)

Link: http://amigo.geneontology.org/amigo/term/GO:0001711
